Organism: Rattus norvegicus
Source: Rat Genome Database disease ontology annotations
Evidence codes: ISO sequence orthology; ISS sequence or structural similarity

Genes annotated directly (4):
- Thra: ISS from MouseDO
- Thrb: ISO from CTD PMID:10660344; ISO from ClinVar PMID:1548332; ISS from MouseDO | susceptibility, ISO PMID:15913586
- Trhr (thyrotropin releasing hormone receptor): ISO from CTD PMID:9141550
- Ncoa1 (nuclear receptor coactivator 1): ISS from MouseDO

Further genes annotated to more specific terms (1):
Ptger2

Disease: thyroid hormone resistance syndrome
An inherited autosomal recessive trait, characterized by peripheral resistance to THYROID HORMONES and the resulting elevation in serum levels of THYROXINE and TRIIODOTHYRONINE. This syndrome is caused by mutations of gene THRB encoding the THYROID HORMONE RECEPTORS BETA in target cells. HYPOTHYROIDISM in these patients is partly overcome by the increased thyroid hormone levels.
Identifier: DOID:11633
Synonyms: generalized resistance to thyroid hormone; generalized thyroid hormone resistance; GRTH; GTHR; Refetoff DeWind DeGroot syndrome; Refetoff syndrome
Parent terms: is a hypothyroidism; is a syndrome; is a hyperthyroxinemia
Child terms with annotated genes: Generalized Thyroid Hormone Resistance, Autosomal Recessive (1); Generalized Thyroid Hormone Resistance, Autosomal Dominant (2)
